Organism: Homo sapiens
Source: miEAA, GO Annotations indirect mature

microRNAs (227):
hsa-miR-4481, hsa-miR-155-5p, hsa-miR-7156-3p, hsa-miR-203a-3p, hsa-miR-323a-3p, hsa-miR-942-5p, hsa-miR-3614-3p, hsa-miR-6885-3p, hsa-miR-3928-3p, hsa-miR-93-5p, hsa-miR-6797-3p, hsa-miR-4763-3p, hsa-miR-1304-5p, hsa-miR-330-5p, hsa-miR-4776-3p, hsa-miR-130a-3p, hsa-miR-7150, hsa-miR-8055, hsa-miR-223-5p, hsa-miR-4642, hsa-miR-22-5p, hsa-miR-1238-5p, hsa-miR-106a-3p, hsa-miR-4791, hsa-miR-4433b-3p,
hsa-miR-6867-3p, hsa-miR-6862-5p, hsa-miR-4799-3p, hsa-miR-4735-5p, hsa-miR-326, hsa-miR-219a-1-3p, hsa-miR-486-3p, hsa-miR-4753-3p, hsa-miR-4677-5p, hsa-miR-298, hsa-miR-874-3p, hsa-miR-4684-3p, hsa-miR-4253, hsa-miR-378j, hsa-miR-3681-3p, hsa-miR-361-5p, hsa-miR-576-5p, hsa-miR-3185, hsa-miR-3128, hsa-miR-4758-5p, hsa-miR-3613-3p, hsa-miR-409-3p, hsa-miR-4745-5p, hsa-miR-548az-5p, hsa-miR-150-5p,
hsa-miR-4713-5p, hsa-miR-5002-3p, hsa-miR-8082, hsa-miR-4471, hsa-miR-130b-3p, hsa-miR-1468-3p, hsa-miR-3157-3p, hsa-miR-135a-3p, hsa-miR-186-3p, hsa-miR-181a-5p, hsa-miR-3147, hsa-miR-5582-3p, hsa-miR-1207-5p, hsa-miR-122-5p, hsa-miR-624-5p, hsa-miR-4437, hsa-miR-129-5p, hsa-miR-4695-3p, hsa-miR-4658, hsa-miR-9500, hsa-miR-5011-3p, hsa-miR-216b-5p, hsa-miR-3143, hsa-miR-615-3p, hsa-miR-6076,
hsa-miR-571, hsa-miR-8485, hsa-miR-216a-3p, hsa-miR-6514-5p, hsa-miR-629-5p, hsa-miR-5585-5p, hsa-miR-6858-5p, hsa-miR-5692a, hsa-miR-6888-3p, hsa-miR-20a-5p, hsa-miR-4528, hsa-miR-5693, hsa-miR-335-5p, hsa-miR-6824-3p, hsa-miR-4689, hsa-miR-1267, hsa-miR-18b-3p, hsa-miR-3135b, hsa-miR-519a-3p, hsa-miR-4328, hsa-miR-1245b-5p, hsa-miR-4534, hsa-miR-8060, hsa-miR-6499-3p, hsa-miR-548f-5p,
hsa-miR-106a-5p, hsa-miR-301a-3p, hsa-miR-519d-3p, hsa-miR-1265, hsa-miR-8066, hsa-miR-3915, hsa-miR-532-3p, hsa-miR-192-5p, hsa-miR-4747-5p, hsa-miR-7849-3p, hsa-miR-17-5p, hsa-miR-6715b-3p, hsa-miR-519c-3p, hsa-miR-3923, hsa-miR-6867-5p, hsa-miR-6812-3p, hsa-miR-5196-5p, hsa-miR-574-5p, hsa-miR-4797-5p, hsa-miR-301b-3p, hsa-miR-7843-3p, hsa-miR-518c-5p, hsa-miR-3120-5p, hsa-let-7b-5p, hsa-miR-4743-3p,
hsa-miR-3198, hsa-miR-367-5p, hsa-miR-656-3p, hsa-miR-2116-3p, hsa-miR-3977, hsa-miR-19a-3p, hsa-miR-6501-3p, hsa-miR-629-3p, hsa-miR-3927-5p, hsa-miR-143-5p, hsa-miR-4524b-5p, hsa-miR-593-3p, hsa-miR-511-3p, hsa-miR-4786-5p, hsa-miR-5580-3p, hsa-miR-2115-3p, hsa-miR-3922-5p, hsa-miR-5588-5p, hsa-miR-211-5p, hsa-miR-6504-3p, hsa-miR-6764-3p, hsa-miR-6817-3p, hsa-miR-6818-3p, hsa-miR-8065, hsa-miR-4275,
hsa-miR-2116-5p, hsa-miR-103a-2-5p, hsa-miR-4652-3p, hsa-miR-4720-5p, hsa-miR-4294, hsa-miR-302f, hsa-miR-5680, hsa-miR-450a-1-3p, hsa-miR-4715-5p, hsa-miR-3191-5p, hsa-miR-6750-5p, hsa-miR-3671, hsa-miR-1236-5p, hsa-miR-128-3p, hsa-miR-548t-5p, hsa-miR-4425, hsa-miR-4430, hsa-miR-759, hsa-miR-3666, hsa-miR-548aw, hsa-miR-548aj-5p, hsa-miR-519b-3p, hsa-miR-6822-5p, hsa-miR-7110-3p, hsa-miR-302c-5p,
hsa-miR-3680-3p, hsa-miR-377-3p, hsa-miR-8059, hsa-miR-4309, hsa-miR-26a-5p, hsa-miR-504-3p, hsa-miR-4674, hsa-miR-3142, hsa-miR-215-5p, hsa-miR-769-5p, hsa-miR-6839-5p, hsa-miR-29a-3p, hsa-miR-3171, hsa-miR-130b-5p, hsa-miR-19b-3p, hsa-miR-124-3p, hsa-miR-6790-5p, hsa-miR-4736, hsa-miR-106b-5p, hsa-miR-4295, hsa-miR-20b-5p, hsa-miR-526b-3p, hsa-miR-6844, hsa-miR-1289, hsa-miR-5584-5p,
hsa-miR-6846-3p, hsa-miR-548ax, hsa-miR-3201, hsa-miR-196a-5p, hsa-miR-548ao-5p, hsa-miR-5698, hsa-miR-24-3p, hsa-miR-29b-3p, hsa-miR-3663-3p, hsa-miR-374b-3p, hsa-miR-4524a-5p, hsa-miR-1237-3p, hsa-miR-548g-5p, hsa-miR-1224-5p, hsa-miR-3182, hsa-miR-1-3p, hsa-miR-29c-3p, hsa-miR-548x-5p, hsa-miR-454-3p, hsa-miR-6814-5p, hsa-miR-6895-3p, hsa-miR-6873-3p, hsa-miR-4666b, hsa-miR-192-3p, hsa-miR-454-5p,
hsa-miR-607, hsa-miR-3652

microRNA set: oocyte maturation (GO:0001556)
